Organism: Mus musculus
Source: miEAA, miRPathDB GO Cellular component mature

microRNAs (1):
- mmu-miR-3093-3p

microRNA set: acrosomal vesicle
